Organism: Saccharomyces cerevisiae S288C
Source: Alliance of Genome Resources disease annotations
Evidence codes: IEA electronic annotation

Associated genes (3):
- SKM1 (putative serine/threonine protein kinase SKM1): implicated via orthology, IEA based on PAK3 (Hsa), Pak3 (Mmu)
- CLA4 (serine/threonine protein kinase CLA4): implicated via orthology, IEA based on PAK3 (Hsa), Pak3 (Mmu)
- STE20 (mitogen-activated protein kinase kinase kinase kinase STE20): implicated via orthology, IEA based on PAK3 (Hsa), Pak3 (Mmu)

Disease: non-syndromic X-linked intellectual disability 30
A non-syndromic X-linked intellectual disability characterized by moderate to severe intellectual disability that has material basis in hemizygous mutation in the PAK3 gene on chromosome Xq23.
Identifier: DOID:0112051
Synonyms: INTELLECTUAL DISABILITY, X-LINKED 30; MRX30; MRX47; XLID30; X-linked intellectual developmental disorder 30; X-linked mental retardation 30
Parent terms: is a non-syndromic X-linked intellectual disability; is a X-linked recessive disease
